# C8orf46

Organism: Homo sapiens
Source: miEAA, NPInter mature

microRNAs (35):
- hsa-miR-10b-3p
- hsa-miR-1179
- hsa-miR-1185-5p
- hsa-miR-126-3p
- hsa-miR-1265
- hsa-miR-1272
- hsa-miR-136-3p
- hsa-miR-140-3p
- hsa-miR-200a-3p
- hsa-miR-24-2-5p
- hsa-miR-300
- hsa-miR-31-3p
- hsa-miR-3160-3p
- hsa-miR-3174
- hsa-miR-340-3p
- hsa-miR-34b-3p
- hsa-miR-363-3p
- hsa-miR-381-3p
- hsa-miR-409-3p
- hsa-miR-431-3p
- hsa-miR-4310
- hsa-miR-4329
- hsa-miR-4330
- hsa-miR-449c-3p
- hsa-miR-494-3p
- hsa-miR-509-3-5p
- hsa-miR-548s
- hsa-miR-592
- hsa-miR-597-5p
- hsa-miR-623
- hsa-miR-627-5p
- hsa-miR-641
- hsa-miR-644a
- hsa-miR-651-5p
- hsa-miR-769-3p
